Organism: Danio rerio
Source: FishEnrichr library Phenotype GeneRIF
Set type: genes linked to the term through PubMed papers that mention both

Genes (14):
cfap53 gmnc tapt1b crb3a slc26a2 enpp2 nherf1a ruvbl1 cc2d2a crb2b rab8a cfap298 crb2a ift122

Set: cilium movement
